Organism: Bacillus subtilis 168
Source: iModulonDB, dataset nicolas
Method: independent component analysis of an RNA expression compendium
Expression variance explained: 3.09%

Member genes:
- S108 (new_327480_327617): 5'UTR of amyE
- amyE (BSU_03040): alpha-amylase
- S150 (new_500046_500120): intergenic region
- dctP (BSU_04470): C4-dicarboxylate transport protein [Intracellular trafficking and secretion]
- S222 (new_676139_676441): 5'UTR of iolT
- yerA (BSU_06560): unknown [Nucleotide transport and metabolism]
- treP (BSU_07800): trehalose-specific [[category|SW 1.2.2|PTS]] permease, EIIBC component [Carbohydrate transport and metabolism]
- acoR (BSU_08100): transcriptional activator (for [[protein|1118A21CC581B0470EC6E7C178F2523CDCA70F93]]-dependent promoter) [Transcription]
- sspH (BSU_08110): small acid-soluble spore protein (minor) [Function unknown]
- S321 (new_1002410_1002500): 5'UTR of glpF
- glpF (BSU_09280): glycerol facilitator [Carbohydrate transport and metabolism]
- S345 (new_1056384_1056537): independent transcript
- S346 (new_1056539_1056622): 3' of S345
- S381 (new_1150464_1151119): independent transcript
- S385 (new_1151121_1151285): 3' of S381
- S438 (new_1270127_1270583_c): 5'UTR of yjdB
- S476 (new_1398413_1398495): 5'UTR of ykoM
- ykoM (BSU_13340): unknown [Transcription]
- S505 (new_1457005_1457156): intergenic region
- ptsG (BSU_13890): glucose permease, trigger enzyme
- S517 (new_1485897_1486004): intergenic region
- sr1 (BSU_14629): small regulatory RNA, regulatory peptide
- ylbP (BSU_15100): putative N-acetyltransferase [Transcription]
- dprA (BSU_16110): recombination mediator protein [Replication, recombination and repair]
- S637 (new_1896225_1896423): 5'UTR of yncC
- yncC (BSU_17630): unknown
- S669 (new_1929410_1929480): intergenic region
- yneN (BSU_18010): unknown [Energy production and conversion]
- S727 (new_2078627_2079084): intergenic region
- S744 (new_2100447_2100579): 5'UTR of dhaS
- kdgA (BSU_22100): 2-dehydro-3-deoxy-phosphogluconate aldolase [Carbohydrate transport and metabolism]
- qcrC (BSU_22540): menaquinol:cytochrome c oxidoreductase (cytochrome b/c subunit) [Energy production and conversion]
- qcrB (BSU_22550): menaquinol:cytochrome c oxidoreductase (cytochrome b subunit) [Energy production and conversion]
- S858 (new_2381192_2381353_c): 3'UTR of ndk
- cccA (BSU_25190): cytochrome c550 [Energy production and conversion]
- S948 (new_2599926_2600047_c): 5'UTR of cccA
- S949 (new_2600049_2600188_c): intergenic region
- S950 (new_2600050_2600154): 5' of S950
- csbX (BSU_27760): unknown
- yrbE (BSU_27770): unknown [Function unknown]
- lcfA (BSU_28560): long chain acyl-CoA synthetase [Lipid transport and metabolism]
- cstA (BSU_28710): putative pyruvate transporter, carbon starvation-induced protein [Signal transduction]
- gapB (BSU_29020): glyceraldehyde-3-phosphate dehydrogenase 2 [Carbohydrate transport and metabolism]
- S1098 (new_2978602_2978702_c): intergenic region
- S1107 (new_2989651_2989803_c): intergenic region
- acsA (BSU_29680): acetyl-CoA synthetase) [Lipid transport and metabolism]
- acuA (BSU_29690): Gcn5-related N-acetyltransferase [Transcription]
- acuB (BSU_29700): unknown [Function unknown]
- acuC (BSU_29710): [[protein|6671E7D85E99D349679F0E9D825DC035D10FFD2E]] deacetylase [Chromatin structure and dynamics]
- melR (BSU_30260): transcriptional regulator ([SW|LacI family]) [Transcription]
- melE (BSU_30270): [SW|ABC transporter] (binding protein) [Carbohydrate transport and metabolism]
- pckA (BSU_30560): phosphoenolpyruvate carboxykinase [Energy production and conversion]
- rhaM (BSU_31190): mutarotase [Carbohydrate transport and metabolism]
- cggR (BSU_33950): central glycolytic genes regulator [Transcription]
- S1302 (new_3483775_3483886_c): 5'UTR of cggR
- S1309 (new_3510674_3510779): 5'UTR of lutP
- lutP (BSU_34190): lactate permease
- rbsR (BSU_35910): transcriptional repressor ([SW|LacI family]) [Transcription]
- rbsK (BSU_35920): ribokinase [Coenzyme transport and metabolism]
- rbsD (BSU_35930): ribose [SW|ABC transporter] (membrane protein) [Carbohydrate transport and metabolism]
- rbsA (BSU_35940): ribose [SW|ABC transporter] (ATP-binding protein) [Carbohydrate transport and metabolism]
- rbsC (BSU_35950): ribose ABC transporter (permease) [Carbohydrate transport and metabolism]
- rbsB (BSU_35960): ribose [SW|ABC transporter] (binding protein) [Carbohydrate transport and metabolism]
- S1465 (new_3905066_3905130_c): 5'UTR of sacP
- S1470 (new_3913898_3914008): 5'UTR of ywcE
- ywcE (BSU_38130): holin [Function unknown]
- licA (BSU_38570): lichenan-specific [[category|SW 1.2.2|PTS]], EIIA component [Carbohydrate transport and metabolism]
- licC (BSU_38580): lichenan-specific lichenan-specific [[category|SW 1.2.2|PTS]], EIIC component
- licB (BSU_38590): lichenan-specific [[category|SW 1.2.2|PTS]], EIIB component [Carbohydrate transport and metabolism]
- msmX (BSU_38810): multiple sugar [SW|ABC transporter ](ATP-binding protein)
- S1490 (new_3985282_3985350_c): intergenic region
- bglH (BSU_39260): phospho-beta-glucosidase [Carbohydrate transport and metabolism]
- bglP (BSU_39270): beta-glucoside permease of the [SW|phosphotransferase systems|phosphotransferase system] [Carbohydrate transport and metabolism]
- S1514 (new_4035835_4035968_c): intergenic region
- abn2 (BSU_39330): endo-1,5-alpha-L-arabinosidase
- hutP (BSU_39340): transcriptional antiterminator [Transcription]
- iolD (BSU_39730): formation of 5-deoxy-D-glucuronic acid (3rd reaction) [Amino acid transport and metabolism]
- iolC (BSU_39740): formation of 2-deoxy-5-keto-gluconic acid-6-phosphate (5th reaction) [Carbohydrate transport and metabolism]
- iolB (BSU_39750): formation of 2-deoxy-5-keto-gluconic acid (4th reaction) [Carbohydrate transport and metabolism]
- S1525 (new_4082846_4082919_c): intergenic region
- iolA (BSU_39760): methylmalonate-semialdehyde dehydrogenase (acylating)
- S1526 (new_4084384_4084588_c): 5'UTR of iolA
- gntR (BSU_40050): transcriptional repressor of the gluconate operon [Transcription]
- gntK (BSU_40060): gluconokinase [Carbohydrate transport and metabolism]
- gntP (BSU_40070): gluconate permease

iModulon: CcpA-2 – Low Glucose 2 iModulon
Regulator: [CcpA  and  SigA]  or  [CcpN]
Function: Uptake, utilization, and regulation of alternative carbon sources: TCA intermediates, ribose, maltodextrin, galacto-oligosaccharides, acetoin, gluconate, etc. Suppression of glucose pathways. Stationary phase.
Category: Carbon
Overlap with the known regulon: precision 61%, recall 20%
